nuclear stress granule
Canis lupus familiaris, Gene Ontology annotations

A dense aggregation in the nucleus composed of proteins and RNAs that appear when the cell is under stress.

Identifier: GO:0097165
Parent terms: is a nuclear ribonucleoprotein granule
Aspect: cellular component
Evidence codes: IEA electronic annotation

Genes annotated directly (1):
- RBFOX1 (RNA binding fox-1 homolog 1): is active in, IEA

Genes annotated directly: located in, IEA (4):
- DHX9 (DExH-box helicase 9)
- EIF4A1 (eukaryotic translation initiation factor 4A1)
- PKP1 (plakophilin 1)
- TIA1 (TIA1 cytotoxic granule associated RNA binding protein)
